NFIA (nuclear factor I A) (part 3 of 3)
Homo sapiens, GTRD 20.06

Method: at least one ChIP-seq meta-cluster of the factor in the promoter, -1000 to +100 bp from the transcription start site

Bound genes, continued:
NOL9, NOM1, NOMO2, NOP10, NOP53, NORAD, NOSIP, NOTUM, NOXA1, NOXO1, NPC1L1, NPC2, NPDC1, NPEPPS, NPIPB2, NPM1, NPPA-AS1, NPRL3, NPSR1-AS1, NPTXR, NPY1R, NQO2, NQO2-AS1, NR0B2, NR1H3,
NR1H4, NR1I3, NR2C2, NR2F1, NR2F6, NR3C1, NR4A3, NRBP2, NREP, NRIP1, NRIP2, NRIP3, NRN1L, NRP2, NRSN2, NSA2, NSD2, NSDHL, NSFL1C, NSMF, NSRP1, NSUN4, NSUN5, NSUN6, NT5C,
NT5DC2, NT5DC3, NT5E, NTAN1, NTN4, NTNG1, NTSR1, NUAK2, NUB1, NUBP1, NUBP2, NUBPL, NUCLEOLIN, NUDC, NUDCD3, NUDT16, NUDT16-DT, NUDT22, NUDT4, NUMA1, NUP107, NUP153, NUP155, NUP188, NUP214,
NUP42, NUP43, NUP54, NUP62, NUP85, NUPR1, NUS1, NUTF2, NUTM1, NUTM2A-AS1, NVL, NXF1, NXN, NXT2, NYAP1, NYX, OAZ1, OAZ3, OBI1, OBSCN, OCEL1, ODAD4, ODAM, ODC1, OGDHL,
OGFOD3, OGFR-AS1, OGG1, OLA1, OLFM1, OLFML3, ONECUT1, OPA3, OPRM1, OR13J1, OR5G1P, ORAI1, ORM1, ORM2, ORMDL3, OSBP2, OSBPL10, OSBPL1A, OSBPL5, OSBPL6, OSBPL7, OSGEPL1, OSGEPL1-AS1, OSGIN1, OSMR,
OST4, OTOA, OTUD4, OTUD5, OTUD7B, OTULIN, OTULIN-DT, OVGP1, OVOL1, OXA1L, OXA1L-DT, OXSR1, P2RX6, P2RX7, P2RY8, P4HA1, PABPC4L, PACC1, PACRG, PACS1, PACS2, PACSIN2, PAH, PAICS, PAIP1,
PAIP2B, PAK1, PAK4, PAK6-AS1, PALMD, PAM16, PAN2, PANK2, PAPLN, PAQR4, PARG, PARGP1, PARL, PARP12, PARP14, PARP16, PARP3, PART1, PBK, PBX2, PBX4, PBXIP1, PCAT19, PCAT7, PCBD2,
PCBP1-AS1, PCBP2, PCCA, PCCB, PCDH9, PCDHGC3, PCED1A, PCED1B, PCGF2, PCGF5, PCID2, PCIF1, PCK1, PCLAF, PCNX4, PCSK1, PDCD1, PDCD11, PDCD7, PDE3B, PDE4C, PDE4D, PDE7A, PDE8A, PDGFB,
PDGFRB, PDIA4, PDIA5, PDK1, PDK2, PDK3, PDK4, PDLIM1, PDLIM2, PDLIM4, PDLIM5, PDP2, PDPR, PDS5A, PDXDC1, PDXK, PDZD9, PDZK1, PEAR1, PECAM1, PECR, PEG10, PELATON, PEMT, PER1,
PERM1, PEX11G, PEX16, PEX2, PEX3, PFDN4, PFKFB3, PFKFB3-AS1, PFKFB4, PFKM, PGBD1, PGBD5, PGC, PGD, PGF, PGLS-DT, PGP, PGRMC2, PGS1, PHACTR4, PHB1, PHB2, PHC2, PHF10, PHF19,
PHF20, PHF23, PHF7, PHF8, PHGDH, PHKB, PHKG1, PHLDA1, PHLDB1, PHLPP2, PHYH, PHYHIP, PI16, PI4K2B, PI4KAP1, PIDD1, PIERCE1, PIEZO1, PIEZO2, PIF1, PIGA, PIGB, PIGBOS1, PIGC, PIGL,
PIGM, PIGN, PIGS, PIH1D2, PIK3C2B, PIK3C3, PIK3CB, PIK3IP1, PIK3R1, PIK3R2, PIK3R3, PIK3R5, PIKFYVE, PIM1, PINK1, PIP4K2B, PIP5K1B, PIPOX, PISD, PITPNA, PITPNC1, PITPNM1, PITX3, PIWIL2, PJVK,
PKD1, PKD1L2, PKD1P3, PKD1P6, PKD2, PKM, PKP4, PLA2G12B, PLA2G4D, PLA2G4E-AS1, PLAA, PLAAT1, PLAAT5, PLAC9, PLAT, PLAUR, PLBD1, PLBD2, PLCB3, PLCD1, PLCG1, PLCG1-AS1, PLD2, PLD3, PLD6,
PLEC, PLEK2, PLEKHA3, PLEKHA8, PLEKHF2, PLEKHG4, PLEKHG4B, PLEKHG6, PLEKHH1, PLEKHH3, PLEKHM1, PLEKHM3, PLG, PLIN5, PLK1, PLPP4, PLS1, PLS3, PLSCR1, PLSCR4, PLXDC1, PLXNB1, PLXNB2, PLXNC1, PMP22,
PMS2P3, PMS2P7, PMVK, PNKD, PNKP, PNLIPRP1, PNMT, PNP, PNPLA1, PNPLA2, PNPT1, PNRC1, POC5, PODXL2, POGK, POLA1, POLA2, POLD3, POLD4, POLDIP2, POLDIP3, POLE, POLG, POLM, POLR1F,
POLR1H, POLR1HASP, POLR2C, POLR2E, POLR2H, POLR2I, POLR2J, POLR2M, POLR3C, POLR3D, POLR3E, POLR3K, POMT2, PON1, POP1, POP7, POR, POT1, POTEF, POU2AF1, POU6F1, POU6F2-AS1, PPA1, PPA2, PPARA,
PPARD, PPAT, PPBPP2, PPEF1, PPFIA3, PPFIA4, PPFIBP2, PPIB, PPIL4, PPIL6, PPL, PPM1A, PPM1D, PPM1F, PPM1H, PPM1J, PPM1K, PPM1K-DT, PPM1N, PPME1, PPP1CA, PPP1CC, PPP1R10, PPP1R12A, PPP1R12B,
PPP1R15A, PPP1R16A, PPP1R3C, PPP1R3E, PPP1R3F, PPP1R3G, PPP1R8, PPP1R9A, PPP2CA, PPP2R1A, PPP2R5B, PPP3CB, PPP3CB-AS1, PPP6R1, PPP6R2, PPTC7, PRADX, PRAME, PRAME-AS, PRAP1, PRCP, PRDM11, PRDM15, PRDX1, PRDX5,
PREB, PRELID2, PRELID3B, PREX1, PRG4, PRICKLE1, PRICKLE2-AS3, PRKAA1, PRKAB1, PRKAB2, PRKAR2A-AS1, PRKCB, PRKCE, PRKCH, PRKCI, PRKCZ, PRKD2, PRKN, PRKRIP1, PRLHR, PRM3, PRMT2IP, PROSER2, PROX1, PROX1-AS1,
PROX2, PROZ, PRPF18, PRPF39-DT, PRPF4, PRPF40A, PRPF40B, PRPSAP1, PRPSAP2, PRR13, PRR15, PRR27, PRR5, PRR7, PRRC2A, PRRC2C, PRRG2, PRRT1B, PRRT3-AS1, PRSS21, PRSS23, PRSS27, PRSS36, PRSS47P, PRSS56,
PRTG, PRUNE2, PRXL2B, PSCA, PSD3, PSEN1, PSMA1, PSMA3-AS1, PSMA5, PSMA6, PSMB7, PSMC2, PSMC4, PSMC6, PSMD2, PSMD4, PSMD5, PSMD7, PSMD7-DT, PSMD8, PSMF1, PSMG4, PSORS1C1, PSPC1, PSRC1,
PTBP1, PTBP3, PTCD1, PTCH1, PTCH2, PTDSS2, PTEN, PTER, PTGES2, PTGES2-DT, PTGFRN, PTHLH, PTK2, PTK2B, PTK6, PTMA, PTP4A1, PTP4A2, PTPA, PTPN18, PTPN7, PTPN9, PTPRF, PTPRG, PTPRH,
PTPRN, PTPRS, PTPRU, PTRH1, PTRHD1, PUM1, PUM2, PURB, PUS10, PUSL1, PVALB, PVALEF, PVT1, PWWP2B, PXK, PXMP2, PYCR2, PYGL, PYM1, PYROXD2, PYY, QARS1, QDPR, QKI, QRSL1,
QSER1, QTMAN, QTRT1, R3HCC1, R3HDM1, RAB11FIP1, RAB11FIP3, RAB11FIP4, RAB14, RAB17, RAB17-DT, RAB18, RAB26, RAB27A, RAB28, RAB31, RAB32, RAB37, RAB38, RAB3C, RAB3D, RAB3GAP2, RAB3IL1, RAB40C, RAB5IF,
RAB6A, RAB8A, RABEPK, RABGAP1L, RABL2B, RAC2, RAD17, RAD23A, RAD51C, RAD51D, RAD54L, RAET1G, RAET1K, RAF1, RALGAPA1, RALGAPA1P1, RALGDS, RAMAC, RAMP1, RANBP1, RANBP3, RANBP3-DT, RANGRF, RAP1GAP, RAP2A,
RAPGEF3, RAPGEFL1, RARA, RARRES2, RARS1, RASAL1, RASAL2, RASAL2-AS1, RASD1, RASGRF1, RASIP1, RASL10B, RASSF7, RAVER1, RB1, RB1-DT, RBBP4, RBBP5, RBBP6, RBFOX2, RBIS, RBL2, RBM15B, RBM17, RBM18,
RBM23, RBM25, RBM28, RBM3, RBM34, RBM45, RBMS3-AS3, RBMX, RBP4, RBPJ, RBPJL, RBSN, RCAN1, RCBTB1, RCC1, RCC1L, RCCD1, RCL1, RCN1, RCOR3, RDH13, RDUR, RECQL5, REEP4, RELA,
RELCH, REPIN1, REPS1, RER1, RERE, RESF1, RESP18, RETNLB, RETREG2, REV1, REV3L, REX1BD, REXO4, RF02164, RFC2, RFC4, RFC5, RFFL, RFPL2, RFX1, RFX4, RGL2, RGN, RGPD8, RGS14,
RGS22, RGS3, RHBDD2, RHBDF1, RHBDL1, RHBG, RHEX, RHOB, RHOBTB2, RHOH, RHOJ, RHOT1, RHOT2, RIBC2, RIC8B, RIDA, RIGI, RILP, RIN2, RIPK1, RIPOR3, RMDN2, RMDN3, RMND1, RMND5A,
RMP24, RN7SKP106, RN7SKP110, RN7SKP116, RN7SKP130, RN7SKP134, RN7SKP175, RN7SKP192, RN7SKP193, RN7SKP92, RN7SL153P, RN7SL3, RN7SL306P, RN7SL346P, RN7SL371P, RN7SL387P, RN7SL494P, RN7SL521P, RN7SL525P, RN7SL653P, RN7SL736P, RN7SL743P, RN7SL832P, RN7SL853P, RNA5SP146,
RNA5SP283, RNA5SP289, RNA5SP344, RNA5SP357, RNA5SP528, RNA5SP60, RNA5SP89, RNASE11, RNASE2, RNASET2, RND2, RND3, RNF103, RNF103-CHMP3, RNF111, RNF114, RNF115, RNF123, RNF126, RNF128, RNF130, RNF139-DT, RNF144B, RNF149, RNF157-AS1,
RNF168, RNF170, RNF181, RNF183, RNF185, RNF186, RNF187, RNF19A, RNF207, RNF212, RNF213, RNF227, RNF34, RNF40, RNF43, RNFT2, RNH1, RNPEPL1, RNU1-108P, RNU2-17P, RNU2-2, RNU2-63P, RNU4-1, RNU4-2, RNU4-38P,
RNU4-41P, RNU4ATAC, RNU5A-1, RNU5E-1, RNU6-103P, RNU6-1106P, RNU6-1201P, RNU6-1228P, RNU6-1236P, RNU6-1281P, RNU6-170P, RNU6-269P, RNU6-313P, RNU6-323P, RNU6-391P, RNU6-433P, RNU6-520P, RNU6-563P, RNU6-599P, RNU6-722P, RNU6-728P, RNU6-745P, RNU6-800P, RNU6ATAC22P, RNU7-1,
RNU7-133P, RNU7-13P, RNU7-200P, RNU7-27P, RNVU1-14, RNVU1-15, RNVU1-19, RNVU1-27, RNVU1-28, RNVU1-2A, RNVU1-7, RNY1, RNY3P11, RNY4P10, RO60, ROBO3, ROGDI, ROM1, RORA, RORC, RP9P, RPA1, RPA3, RPF2, RPH3AL,
RPL13A, RPL14P3, RPL15, RPL18AP7, RPL21, RPL21P42, RPL21P43, RPL23AP18, RPL23AP21, RPL23AP77, RPL23AP79, RPL23AP82, RPL23P11, RPL26L1, RPL26L1-AS1, RPL26P8, RPL28, RPL3, RPL34P9, RPL35A, RPL35AP17, RPL37, RPL37A, RPL37A-DT, RPL38,
RPL4, RPL5, RPL7L1P8, RPL9P14, RPLP0P10, RPLP0P2, RPN1, RPP25L, RPRD1B, RPRM, RPS14, RPS15, RPS17, RPS17P6, RPS18P10, RPS19BP1, RPS20P29, RPS23, RPS26, RPS27P30, RPS2P13, RPS2P37, RPS2P49, RPS3, RPS3A,
RPS3AP28, RPS3AP7, RPS6KA1, RPS6P8, RPS7, RPS8, RPSAP31, RPSAP54, RPSAP65, RPUSD4, RRAS, RRBP1, RREB1, RRM2, RRN3, RRP1, RRP15, RRP1B, RRP8, RRP9, RSAD2, RSF1, RSPH3, RSPRY1, RTCA,
RTEL1, RTEL1-TNFRSF6B, RTF1, RTKN2, RTL10, RTL4, RTN4, RTN4IP1, RTP3, RUFY2, RUFY3, RUNDC3A, RXFP4, RXRA, RXRB, RYK, S100A1, S100A10, S100A13, S100A14, S100A4, S100PBP, SAAL1, SACK1A, SAE1,
SAFB2, SALL1, SALL4, SAMD10, SAMD11, SAMD13, SAMD4A, SAMD4B, SAP30BP, SAR1B, SARAF, SARDH, SARM1, SASS6, SATB2, SATB2-AS1, SAXO3, SAXO6, SBNO1, SBNO2, SCAF1, SCAF11, SCAF8, SCAMP5, SCAP,
SCAPER, SCARB2, SCARNA16, SCARNA17, SCARNA2, SCAT1, SCAT2, SCG2, SCG3, SCG5, SCGN, SCIRT, SCLY, SCML1, SCML2, SCN1A, SCN2A, SCN8A, SCN9A, SCNN1A, SCNN1D, SCNN1G, SCOC, SCP2, SCRIB,
SCRN2, SCRT1, SCTR-AS1, SCUBE1, SCUBE2, SCYL1, SCYL2, SDC1, SDCBP2, SDCCAG8, SDE2, SDHAF3, SDHAP2, SDK1, SDK2, SDS, SDSL, SEC11A, SEC11C, SEC13, SEC14L1, SEC22B, SEC22C, SEC24B, SEC31A,
SEC31B, SEC62, SECISBP2, SECTM1, SEH1L, SELENBP1, SELENON, SELENOP, SELENOT, SELPLG, SEMA3B, SEMA3C, SEMA4B, SEMA4C, SEMA6A, SENP3, SEPTIN1, SEPTIN11, SEPTIN5, SEPTIN7, SEPTIN7P13, SEPTIN8, SEPTIN9, SERINC2, SERINC5,
SERP1, SERPINA1, SERPINA10, SERPINA11, SERPINA5, SERPINA7, SERPINB6, SERPINE1, SERPINF2, SERTAD2, SERTAD3, SESN1, SESN2, SETD5, SETD9, SEZ6, SF3A1, SF3A3, SF3B6, SFN, SFTA2, SFTPD, SFXN2, SFXN3, SGK1,
SGMS2, SGO2, SGPL1, SGPP1, SH2B1, SH2B3, SH2D3A, SH2D5, SH2D6, SH3BGR, SH3BGRL, SH3BGRL2, SH3BP1, SH3BP2, SH3GL1, SH3TC1, SH3TC2, SH3TC2-DT, SH3YL1, SHANK2, SHARPIN, SHC2, SHC4, SHCBP1, SHFL,
SHISA5, SHKBP1, SHLD2, SHPK, SHPRH, SIAH2, SIKE1, SINHCAF, SIPA1L1-AS1, SIPA1L2, SIPA1L3, SIRAL1, SIRAL2, SIRT1, SIX5, SKAP2, SKI, SKIDA1, SKIL, SLC10A3, SLC11A2, SLC12A1, SLC12A3, SLC13A3, SLC14A2,
SLC16A13, SLC16A3, SLC16A5, SLC16A6, SLC17A6, SLC17A9, SLC19A1, SLC19A2, SLC19A3, SLC1A4, SLC1A5, SLC20A2, SLC22A11, SLC22A16, SLC22A3, SLC22A31, SLC22A4, SLC22A7, SLC23A1, SLC24A1, SLC25A10, SLC25A12, SLC25A13, SLC25A14, SLC25A18,
SLC25A20, SLC25A25, SLC25A26, SLC25A27, SLC25A28, SLC25A29, SLC25A36, SLC25A39, SLC25A42, SLC25A43, SLC25A45, SLC26A11, SLC26A7, SLC26A8, SLC27A1, SLC27A3, SLC27A5, SLC28A1, SLC28A2-AS1, SLC29A3, SLC2A14, SLC2A4, SLC2A4RG, SLC2A5, SLC2A9,
SLC30A10, SLC30A5, SLC30A6, SLC30A7, SLC31A2, SLC33A2, SLC34A1, SLC35A3, SLC35B1, SLC35B2, SLC35C1, SLC35H1, SLC37A1, SLC38A10, SLC38A11, SLC38A2, SLC38A4-AS1, SLC38A6, SLC38A9, SLC39A1, SLC39A10, SLC39A11, SLC39A3, SLC39A4, SLC39A8,
SLC41A3, SLC43A1, SLC44A1, SLC44A2, SLC44A4, SLC45A4, SLC46A1, SLC4A2, SLC4A5, SLC4A8, SLC4A8-AS1, SLC51B, SLC5A11, SLC5A2, SLC5A5, SLC5A6, SLC5A9, SLC60A2, SLC60A2-DT, SLC61A1, SLC67A2, SLC68A1, SLC6A12, SLC6A13, SLC6A6,
SLC6A9, SLC71A1, SLC75A1, SLC7A11, SLC7A11-AS1, SLC7A6, SLC8B1, SLC9A1, SLC9B1, SLC9D1, SLCO2A1, SLCO2B1, SLCO3A1, SLCO4A1, SLCO4A1-AS1, SLEAR, SLF1, SLFN13, SLIRP, SLMAP, SLX4, SLX9, SMAD3, SMAD3-AS1, SMAD6,
SMAD7, SMAD9, SMAP2, SMARCAD1, SMARCAD1-DT, SMARCAL1, SMARCD2, SMC1B, SMC3, SMC5, SMC6, SMCR8, SMG1, SMG1P3, SMG6, SMG8, SMG9, SMIM10, SMIM12, SMIM14, SMIM15, SMIM15P2, SMIM19, SMIM2-AS1, SMIM22,
SMIM29-AS1, SMLR1, SMN2, SMNDC1, SMO, SMOX, SMPD1, SMPD2, SMPD4, SMS, SMTN, SMTNL1, SMYD2, SMYD3, SMYD4, SNAP25-AS1, SNAP47, SNAPC2, SNCG, SND1, SNF8, SNHG11, SNHG12, SNHG17, SNHG19,
SNHG20, SNHG3, SNHG33, SNHG5, SNHG7, SNHG8, SNORA16A, SNORA24, SNORD115-17, SNORD118, SNORD121B, SNORD12C, SNORD13, SNORD15A, SNORD3J, SNORD46, SNORD50B, SNORD55, SNORD61, SNORD63B, SNRNP200, SNRNP25, SNRNP27, SNRNP35, SNRNP40,
SNRNP48, SNRNP70, SNRPA1, SNRPA1-DT, SNRPB, SNRPB2, SNRPD3, SNRPE, SNRPG, SNTB1-AS2, SNTG1, SNX1, SNX10, SNX10-AS1, SNX14, SNX15, SNX25, SNX25P1, SNX29, SNX29P2, SNX30, SNX30-DT, SNX31, SNX7, SOAT1,
SOCS1, SOCS3, SOCS3-DT, SOCS4, SOCS7, SOD2, SON, SORBS3, SORD2P, SORL1, SORT1, SOWAHD, SOX14, SOX18, SOX2-OT, SOX6, SP110, SP5, SPACA7, SPACDR, SPAG1, SPAG16, SPAG4, SPAG5, SPART,
SPART-AS1, SPAST, SPATA1, SPATA13, SPATA20, SPATS2L, SPCS1, SPG11, SPHK1, SPINK4, SPIRE1, SPNS2, SPOCD1, SPOCK1, SPOCK2, SPOP, SPOUT1, SPP1, SPRED1, SPRED2, SPRING1, SPRY1, SPRY4, SPRYD3, SPRYD4,
SPRYD7, SPSB1, SPSB3, SPTLC1P1, SQOR, SQSTM1, SRARP, SRBD1, SREBF1, SREBF2, SREK1, SREK1IP1, SRFBP1, SRGAP3, SRGN, SRI, SRP72P2, SRPK1, SRPK2, SRRD, SRRM1, SRRM2, SRRM2-AS1, SRRM3, SRRM5,
SRSF10, SRSF2, SRSF9, SRXN1, SSBP1, SSBP2, SSBP3P5, SSBP4, SSPN, SSPN-AS1, SSPOP, SSR3, SSTR5, SSTR5-AS1, SSX2IP, ST13P12, ST14, ST3GAL1, ST3GAL2, ST3GAL5, ST3GAL6, ST6GAL1, ST6GALNAC6, ST8SIA1, ST8SIA5,
STAG1-DT, STAG3L3, STAM, STAMBP, STAP2, STARD10, STARD3NL, STARD4, STARD4-AS1, STARD7, STAT1, STAT3, STAT5A, STAT5B, STEAP2, STEAP2-AS1, STEEP1, STING1, STK10, STK11, STK11IP, STK17A, STK17B, STK40, STKLD1,
STMN3, STMND1, STN1, STON2, STOX1, STPG1, STPG3, STRA6, STRADB, STRN3, STT3A, STT3A-AS1, STUB1, STUM, STX10, STX16, STX16-NPEPL1, STX18, STX18-AS1, STX3, STX4, STX6, STXBP6, SUB1, SUCLA2,
SUCLA2-AS1, SUCO, SUGT1, SUGT1-DT, SUGT1P1, SULT1A1, SULT1A2, SUMO1, SUMO2P12, SUN2, SUPT4H1, SUPT5H, SURF4, SUSD2, SUSD3, SVBP, SVIL, SVIP, SVOP, SWAP70, SWI5, SYBU, SYCE3, SYCN, SYDE2,
SYMPK, SYN1, SYN3, SYNDIG1L, SYNGR4, SYNJ2BP, SYNJ2BP-COX16, SYNPO, SYNRG, SYP, SYPL2, SYT12, SYT14, SYT4, SYT5, SYT7, SYT8, SZRD1, SZT2, TAB2, TAB3, TACC3, TACO1, TACR1, TACR1-AS1,
TADA1, TAF1, TAF11, TAF15, TAF1C, TAF2, TAF3, TAF4, TAF5, TAF7L, TAF8, TAFA2, TAFA5, TAFAZZIN, TAGAP-AS1, TAGLN2, TAMALIN, TANC1, TANK, TAP2, TAPT1, TARBP1, TARBP2, TARS1, TARS2,
TAS1R1, TAS1R3, TASOR, TASOR2, TATDN2, TAX1BP1-AS1, TBC1D1, TBC1D10A, TBC1D10B, TBC1D13, TBC1D14, TBC1D16, TBC1D17, TBC1D19, TBC1D29P, TBC1D30, TBC1D8, TBC1D8-AS1, TBC1D8B, TBC1D9, TBC1D9B, TBCB, TBCCD1, TBCD, TBKBP1,
TBL1X, TBL1XR1, TBX3, TBX4, TCAF1, TCAIM, TCEA2, TCF12, TCF3, TCF4-AS1, TCF7, TCFL5, TCP11L1, TCP11L2, TDG, TDRD15, TDRD7, TEAD2, TECPR1, TECPR2, TEDC1, TEF, TENT5B, TENT5C-DT, TERF2,
TEX14, TEX2, TEX30, TF, TFAP4, TFEB, TFIP11, TFIP11-DT, TFPI, TFR2, TFRC, TGFA, TGFB1I1, TGFBI, TGFBR2, TGFBR3, TGIF1, TGILR, TGM2, TGM5, THADA, THAP1, THAP11, THAP3, THAP7,
THAP7-AS1, THBS4-AS1, THEM4, THOC3, THOC5, THOC6, THRA, THUMPD2, THUMPD3-AS1, TIA1, TICAM2, TICRR, TIFA, TIGD2, TIGD4, TIGD5, TIGD6, TIMM21, TIMM23B, TIMM44, TIMM50, TIMM8A, TIMP2, TINAGL1, TIPARP,
TIPE1, TIPIN, TJAP1, TJP2, TJP3, TK1, TLCD3B, TLE2, TLE3, TLE5, TLE6, TLK2, TLL1, TLL2, TLN2, TLR5, TM4SF1, TM4SF1-AS1, TM7SF2, TM7SF3, TMBIM1, TMBIM6, TMC5-AS1, TMC6, TMC7,
TMCC1, TMCC2, TMCC3, TMED2, TMEM101, TMEM106A, TMEM106C, TMEM121, TMEM126B, TMEM127, TMEM129, TMEM131L, TMEM135, TMEM138, TMEM143, TMEM14B, TMEM14B-DT, TMEM14C, TMEM163, TMEM165, TMEM167A, TMEM167B, TMEM169, TMEM170A, TMEM175,
TMEM177, TMEM179, TMEM18, TMEM18-DT, TMEM181, TMEM182, TMEM184B, TMEM185B, TMEM191A, TMEM192, TMEM204, TMEM209, TMEM220, TMEM221, TMEM230, TMEM232, TMEM234, TMEM242, TMEM250, TMEM252, TMEM255A, TMEM259, TMEM26-AS1, TMEM263, TMEM263-DT,
TMEM37, TMEM39A, TMEM43, TMEM44, TMEM51, TMEM51-AS1, TMEM52, TMEM59, TMEM59L, TMEM62, TMEM64, TMEM82, TMEM86A, TMEM87B, TMEM95, TMIE, TMOD1, TMPRSS6, TMSB10, TMT1A, TMUB2, TMX2, TMX2-CTNND1, TNFAIP1, TNFAIP2,
TNFAIP3, TNFRSF10A-DT, TNFRSF10B, TNFRSF10D, TNFRSF12A, TNFRSF14, TNFRSF1B, TNFRSF25, TNFSF4, TNIP1, TNK1, TNK2, TNNC1, TNNI3, TNNT1, TNPO1, TNPO2, TNRC18, TNRC6A, TNRC6B, TNRC6C-AS1, TNS1, TNS2, TNS3, TNXB,
TOB1, TOB1-AS1, TOB2, TOGARAM1, TOLLIP, TOLLIP-DT, TOM1, TOM1L2, TOMM22, TOMM5, TOMM6, TOP1MT, TOP2B, TOP3A, TOP6BL, TOR1A, TOR1AIP1, TOR2A, TOR4A, TOX3, TP53, TP53I11, TP53I13, TP53INP1, TP53TG5,
TPD52L1, TPGS1, TPH2, TPI1, TPM1, TPM3, TPM4, TPP2, TPRA1, TPRN, TPRXL, TPST2, TPTEP1, TRA2B, TRAF3IP2, TRAF3IP2-AS1, TRAF4, TRAK2, TRAM1, TRAP1, TRAPPC12, TRAPPC2L, TRAPPC3, TRAPPC6B, TRAPPC9,
TRAV12-2, TRAV9-2, TRBC1, TRD-AS1, TRDD2, TREX1, TRIAP1, TRIB1, TRIB3, TRIM13, TRIM15, TRIM24, TRIM27, TRIM28, TRIM35, TRIM36, TRIM39, TRIM41, TRIM46, TRIM47, TRIM50, TRIM52, TRIM56, TRIM58, TRIM6,
TRIM6-TRIM34, TRIM67, TRIP10, TRIP4, TRIR, TRMO, TRMT10A, TRMT10C, TRMT13, TRMT2A, TRMT6, TRNAU1AP, TROAP, TRPC2, TRPC4, TRPC6P1, TRPC7, TRPM2, TRPT1, TRPV2, TRUB2, TSACC, TSC22D4, TSEN2, TSFM,
TSLIG1, TSPAN1, TSPAN17, TSPAN3, TSPAN4, TSPAN9, TSPO, TSPY16P, TSR3, TSSC4, TSSK3, TSTD2, TTC21A, TTC22, TTC23, TTC23L, TTC23L-AS1, TTC27, TTC38, TTC39B, TTC39C, TTC4, TTC41P, TTC7A, TTI2,
TTLL11, TTLL12, TTLL13, TTLL4, TTLL6, TTLL8, TTPAL, TTR, TUBA3FP, TUBAP11, TUBB2BP1, TUBB4B, TUBBP9, TUBG2, TUBGCP3, TUBGCP6, TUFT1, TULP3, TUT1, TVP23C, TVP23C-CDRT4, TXLNA, TXNDC12, TXNDC15, TXNIP,
TXNRD1, TYMP, TYMS, TYRO3, U2SURP, U2SURP-AS1, U47924.1, U73169.1, U8, U91324.1, UAP1, UBA52, UBA6-DT, UBAP2, UBAP2L, UBASH3B, UBC, UBE2D3, UBE2E3, UBE2F, UBE2F-SCLY, UBE2G1, UBE2G2, UBE2H, UBE2N,
UBE2O, UBE2Q1, UBE2Q1-AS1, UBE2Q2P1, UBE2V1P4, UBE2Z, UBE3A, UBE3D, UBE4B, UBP1, UBQLN4, UBR1, UBR2, UBR5, UBTF, UBXN11, UBXN6, UBXN8, UCHL5, UFD1, UFD1-AS1, UGGT1, UGT2A3, UGT2B10, UGT2B11-AS1,
UGT2B4, UGT2B7, UICLM, ULK3, UMAD1, UMPS, UNC13A, UNC13D, UNC79, UNC80, UNC93B1, UPF3A, UPP1, UPP2, UQCC2, UQCC6, UQCRC2, URB1, UROD, USF2, USP15, USP2, USP20, USP22, USP3,
USP30, USP32, USP34, USP34-DT, USP36, USP42, USP47, USP48, USP54, USP8, USPL1, UTP25, UTP6, UVSSA, VAC14, VAMP1, VAMP4, VANGL1, VAPA, VASP, VAX2, VCPKMT, VDR, VEGFB, VEZF1,
VEZT, VGF, VIL1, VILL, VIM, VIM-AS1, VIRMA, VIRMA-DT, VLDLR-AS1, VMA12, VMA21, VNN3P, VPS13C, VPS13D, VPS16, VPS18, VPS25, VPS26C, VPS33A, VPS33B-DT, VPS36, VPS37A, VPS37D, VPS51, VPS72,
VSIG10, VSIR, VTN, VTRNA1-1, VTRNA1-2, VTRNA1-3, VWA5B2, VWA7, VWA8, VWA8-AS1, VWC2L, WARS1, WAS, WASH2P, WASHC2A, WASHC2C, WASHC2FP, WASHC4, WBP4, WDFY1, WDFY3-AS2, WDHD1, WDPCP, WDR13, WDR25,
WDR31, WDR36, WDR4, WDR44, WDR45, WDR45B, WDR53, WDR59, WDR62, WDR70, WDR73, WDR74, WDR81, WDR82, WDR87, WDR89, WDR90, WEE1, WEE2-AS1, WEE2P1, WFDC10B, WFDC21P, WFIKKN1, WFS1, WHRN,
WIF1, WIPI1, WNT10A, WNT2B, WRAP53, WRNIP1, WSB1, WSB2, WSCD1, XBP1, XKR4-AS1, XKR9, XKRX, XPA, XPC, XPO1, XPO6, XPO7, XPOTP1, XTBD1, XYLB, YAP1, YAP1-DT, YARS1, YBX3,
YIF1A, YIPF6, YPEL1, YTHDC2, YWHAE, YWHAEP7, YWHAQ, Y_RNA, Z82214.1, Z82244.2, Z93930.2, Z93930.3, Z98752.4, Z99572.1, ZAN, ZAP70, ZBED11, ZBED3-AS1, ZBED5, ZBED5-AS1, ZBED6, ZBED8L, ZBTB10, ZBTB20, ZBTB20-AS1,
ZBTB20-AS3, ZBTB24, ZBTB26, ZBTB34, ZBTB35, ZBTB37, ZBTB38, ZBTB4, ZBTB40, ZBTB45, ZBTB7A, ZBTB7C, ZC3H11A, ZC3H12A, ZC3H12C, ZC3H13, ZC3H3, ZC3H4, ZC3H6, ZC3H7A, ZC3HC1, ZCCHC17, ZCCHC2, ZCCHC24, ZCCHC4,
ZCWPW2, ZDHHC16, ZDHHC18, ZDHHC1P1, ZDHHC20, ZDHHC20P3, ZDHHC23, ZDHHC5, ZDHHC7, ZDHHC8, ZDHHC8BP, ZER1, ZFAND1, ZFAND2A, ZFAND2B, ZFAND3, ZFAND3-DT, ZFAND4, ZFAND6, ZFAS1, ZFP1, ZFP30, ZFP36L1, ZFP36L2, ZFP62,
ZFPM1, ZFYVE16, ZFYVE21, ZFYVE27, ZFYVE28, ZGPAT, ZHX1, ZHX1-C8orf76, ZKSCAN1, ZKSCAN2, ZKSCAN3, ZKSCAN4, ZMIZ1, ZMIZ1-AS1, ZMPSTE24, ZMYM1, ZMYM3, ZMYM5, ZMYND15, ZMYND8, ZNF101, ZNF134, ZNF143, ZNF143-AS1, ZNF155,
ZNF165, ZNF175, ZNF180, ZNF19, ZNF20, ZNF200, ZNF205, ZNF207, ZNF211, ZNF212, ZNF213, ZNF213-AS1, ZNF217, ZNF223, ZNF224, ZNF225, ZNF225-AS1, ZNF230, ZNF230-DT, ZNF250, ZNF251, ZNF252P, ZNF26, ZNF264, ZNF268,
ZNF274, ZNF277, ZNF28, ZNF280D, ZNF281, ZNF295-AS1, ZNF3, ZNF304, ZNF321P, ZNF331, ZNF335, ZNF337, ZNF350, ZNF354A, ZNF37A, ZNF384, ZNF385A, ZNF391, ZNF395, ZNF398, ZNF41, ZNF416, ZNF419, ZNF425, ZNF436,
ZNF436-AS1, ZNF443, ZNF444, ZNF449, ZNF460, ZNF460-AS1, ZNF461, ZNF467, ZNF468, ZNF473, ZNF48, ZNF484, ZNF487, ZNF491, ZNF501, ZNF502, ZNF503, ZNF524, ZNF530, ZNF543, ZNF549, ZNF554, ZNF569, ZNF57, ZNF570,
ZNF576, ZNF580, ZNF581, ZNF583, ZNF584, ZNF594, ZNF594-DT, ZNF595, ZNF609, ZNF610, ZNF620, ZNF621, ZNF622, ZNF624, ZNF628, ZNF638, ZNF641, ZNF653, ZNF687, ZNF688, ZNF696, ZNF697, ZNF7, ZNF702P, ZNF746,
ZNF75D, ZNF76, ZNF767P, ZNF768, ZNF770, ZNF771, ZNF775, ZNF781, ZNF786, ZNF792, ZNF8, ZNF8-DT, ZNF8-ERVK3-1, ZNF813, ZNF816, ZNF816-ZNF321P, ZNF827, ZNF830, ZNF843, ZNF860, ZNF862, ZNF892, ZNFX1, ZNHIT2, ZNHIT6,
ZNRD2, ZNRF3, ZNRF3-AS1, ZP3, ZPR1, ZRANB3, ZSCAN12, ZSCAN16, ZSCAN16-AS1, ZSCAN2, ZSCAN31, ZSCAN9, ZSWIM4, ZWILCH, ZYX
